immune-complex glomerulonephritis
Rattus norvegicus, Rat Genome Database disease ontology annotations

Identifier: DOID:4784
Parent terms: is a glomerulonephritis
Evidence codes: ISO sequence orthology

Genes annotated directly (1):
- Mir146a (microRNA 146a): ISO PMID:31666653
